# nuclear membrane

Organism: Mus musculus
Source: miEAA, miRPathDB GO Cellular component mature

microRNAs (2):
- mmu-miR-33-5p
- mmu-miR-1960
